# muscle cell of A2-7 ventral transverse muscle 1

Organism: Drosophila melanogaster
Source: FlyBase phenotype annotations (phenotypic class, or the anatomical structure affected)

Any muscle cell (FBbt:00005074) that is part of some A2-7 ventral transverse muscle 1 (FBbt:00058458).

Genes whose perturbation gives this phenotype (3):
- org-1 (optomotor-blind-related-gene-1): org-1<OJ487> PMID:22318630
- Poxm (Pox meso): Poxm<R361> PMID:17942482
- slou (slouch): slou<286> PMID:10498687

Identifier: FBbt:00000632
Synonyms: muscle cell of A2-7 VT1
Parent terms: is a A1-7 transverse muscle cell; is a muscle cell of ventral transverse muscle 1; is a TN innervated muscle cell of A1-7; part of A2-7 ventral transverse muscle 1
